GO0042551 neuron maturation
Rattus norvegicus, miEAA, miRWalk GO mature

microRNAs (3):
- rno-miR-221-3p
- rno-miR-222-3p
- rno-miR-132-3p
